Organism: Homo sapiens
Source: Harmonizome dataset GO Biological Process Annotations 2015
Set type: biological process

Genes (28):
- MAPK14 (mitogen-activated protein kinase 14)
- NOS3 (nitric oxide synthase 3)
- TGFB1 (transforming growth factor beta 1)
- IRAK1 (interleukin 1 receptor associated kinase 1)
- TICAM1 (TIR domain containing adaptor molecule 1)
- TNF (tumor necrosis factor)
- IL1B (interleukin 1 beta)
- CCL2 (C-C motif chemokine ligand 2)
- IRAK2 (interleukin 1 receptor associated kinase 2)
- PRKCE (protein kinase C epsilon)
- SCARB1 (scavenger receptor class B member 1)
- TLR4 (toll like receptor 4)
- TLR2 (toll like receptor 2)
- RIPK2 (receptor interacting serine/threonine kinase 2)
- CCL5 (C-C motif chemokine ligand 5)
- MAPK1 (mitogen-activated protein kinase 1)
- IRF3 (interferon regulatory factor 3)
- MAPK3 (mitogen-activated protein kinase 3)
- IL18 (interleukin 18)
- LBP (lipopolysaccharide binding protein)
- STAT1 (signal transducer and activator of transcription 1)
- LY96 (lymphocyte antigen 96)
- MTDH (metadherin)
- HCK (HCK proto-oncogene, Src family tyrosine kinase)
- CCL3 (C-C motif chemokine ligand 3)
- NFKBIA (NFKB inhibitor alpha)
- LYN (LYN proto-oncogene, Src family tyrosine kinase)
- PTAFR (platelet activating factor receptor)

Gene list: lipopolysaccharide-mediated signaling pathway
A series of molecular signals initiated by the binding of a lipopolysaccharide (LPS) to a receptor on the surface of a target cell, and ending with regulation of a downstream cellular process, e.g. transcription. Lipopolysaccharides are major components of the outer membrane of Gram-negative bacteria, making them prime targets for recognition by the immune system. (Gene Ontology, GO_0031663)
Link: http://amigo.geneontology.org/amigo/term/GO:0031663
